erythrocyte homeostasis
Mus musculus, miEAA, miRPathDB GO Biological process mature

microRNAs (10):
mmu-miR-3078-5p, mmu-miR-449b, mmu-miR-511-5p, mmu-miR-23b-3p, mmu-miR-582-5p, mmu-miR-135a-5p, mmu-miR-135b-5p, mmu-miR-532-5p, mmu-miR-23a-3p, mmu-miR-449c-5p
